Disease: hereditary spastic paraplegia 85
Species: Caenorhabditis elegans
Database: Alliance of Genome Resources disease annotations
Description: A hereditary spastic paraplegia characterized by onset of motor symptoms (e.g. spasticity and hyperreflexia of the lower limbs) in the first few years of life that has material basis in homozygous or compound heterozygous mutation in the RNF170 gene on chromosome 8p11.21.
Identifier: DOID:0112345
Synonyms: spastic paraplegia 85 autosomal recessive; SPG85
Parent terms: is a autosomal recessive disease; is a hereditary spastic paraplegia
Evidence codes: IEA electronic annotation

Associated genes (1):
- Y38F1A.2 (E3 ubiquitin-protein ligase RNF170): implicated via orthology, IEA based on RNF170 (Hsa)
